Organism: Arabidopsis thaliana
Source: Gene Ontology annotations
Aspect: molecular function
Evidence codes: EXP inferred from experiment; IBA biological aspect of ancestor; IDA direct assay; IEA electronic annotation; IGI genetic interaction; IMP mutant phenotype; ISS sequence or structural similarity

Genes annotated directly (6):
- DGAT2: enables, IDA PMID:23770095; IDA PMID:24663078; IEA; IBA
- DGAT3: enables, IGI with ABCD1 PMID:22760209; IDA PMID:30467384; IEA
- PES1 (Esterase/lipase/thioesterase family protein): enables, IDA PMID:22623494; IEA
- PES2 (Esterase/lipase/thioesterase family protein): enables, IDA PMID:22623494; IEA
- TAG1 (membrane bound O-acyl transferase (MBOAT) family protein): enables, IDA PMID:10386579; IDA PMID:10571850; IMP PMID:10601854; EXP PMID:11171171; 4 more
- WSD1: enables, IDA PMID:18621978; IEA

Genes annotated directly: enables, IEA; ISS (10):
FOP1, AT5G16350, AT5G12420, AT3G49190, AT3G49200, AT3G49210, AT5G22490, AT2G38995, AT1G72110, AT5G53380

Genes annotated directly: enables, IEA (4):
AT3G02030, AT3G26820, AT5G41120, AT5G41130

GO term: diacylglycerol O-acyltransferase activity
Catalysis of the reaction: acyl-CoA + 1,2-diacylglycerol = CoA + triacylglycerol.
Identifier: GO:0004144
Parent terms: is a acylglycerol O-acyltransferase activity
